Relations of Homo sapiens FYN in curated interaction databases, through Pathway Commons

FYN interacts with ABCE1 (BioGRID) [PMID 25659154]; ABI1 (IntAct) [PMID 20598684]; ABITRAM (BioGRID) [PMID 33961781]; ABL1 (IntAct) [PMID 17474147]; ABL2 (IntAct) [PMID 17474147]; ACBD7 (IntAct/BioGRID) [PMID 28514442]; ACE2 (IntAct) [PMID 33436498]; ACP1 (HPRD) [PMID 9038134]; ACVR1 (BioGRID) [PMID 33961781]; ADAM10 (IntAct) [PMID 25036101]; ADAM12 (IntAct) [PMID 25825872]; ADAM15 (IntAct/BioGRID/HPRD) [PMID 11741929, 16374509]; ADD2 (BioGRID/HPRD) [PMID 11526103]; AHSG (IntAct/BioGRID) [PMID 31980649]; AIP (IntAct/BioGRID) [PMID 32707033]; AIRE (IntAct) [PMID 17474147]; AKAP6 (IntAct) [PMID 17474147]; AKT1 (IntAct) [PMID 32814053]; AMHR2 (BioGRID) [PMID 33961781]; ANAPC16 (BioGRID) [PMID 33961781]; ANKRD12 (BioGRID) [PMID 26186194]; ANLN (IntAct/BioGRID) [PMID 26496610, 31586073]; ANXA6 (HPRD) [PMID 8798684]; APBB2 (IntAct) [PMID 32814053]; APH1A (IntAct) [PMID 32814053].
FYN interacts with APLP2 (IntAct) [PMID 32814053]; APOL5 (IntAct) [PMID 17474147]; APP (IntAct) [PMID 32814053]; ARAP2 (IntAct) [PMID 31413325]; ARHGAP32 (IntAct/BioGRID/HPRD) [PMID 12788081]; ARHGAP33 (IntAct/HPRD) [PMID 16777849]; ARHGEF11 (IntAct) [PMID 17474147]; ARL4C (IntAct) [PMID 31413325]; ARNT (BioGRID) [PMID 27684187]; ASAP1 (IntAct) [PMID 16636290, 17474147]; ASAP2 (IntAct) [PMID 17474147]; ASB16 (IntAct) [PMID 17474147]; ASCL4 (BioGRID) [PMID 33961781]; ATG16L1 (IntAct) [PMID 31413325]; ATP5PB (BioGRID) [PMID 33961781]; ATP6V1C2 (BioGRID) [PMID 33961781]; ATRNL1 (IntAct) [PMID 31413325]; ATXN1 (IntAct/BioGRID/HPRD) [PMID 16713569, 32814053]; ATXN3 (IntAct) [PMID 32814053]; BAG4 (IntAct/BioGRID) [PMID 32296183]; BAG6 (IntAct) [PMID 32814053]; BAZ2A (IntAct) [PMID 17474147]; BCAR1 (IntAct/BioGRID/HPRD) [PMID 9020138, 9188452, 9360983, 10739664, 17474147, 31413325 and 2 more]; BCL3 (IntAct/BioGRID/HPRD) [PMID 9576921, 16099425]; BDNF (IntAct) [PMID 32814053].
FYN interacts with BET1 (IntAct/BioGRID) [PMID 29568061]; BIRC8 (BioGRID) [PMID 33961781]; BMP8B (IntAct) [PMID 17474147]; BRCA2 (IntAct) [PMID 17474147]; BRPF3 (IntAct) [PMID 17474147]; BTK (BioGRID) [PMID 8058772]; C1orf226 (BioGRID) [PMID 33961781]; C2orf73 (BioGRID) [PMID 33961781]; C6 (IntAct) [PMID 17474147]; C7orf25 (IntAct/BioGRID) [PMID 21900206]; C8orf33 (IntAct/BioGRID) [PMID 21900206]; CAB39L (BioGRID) [PMID 33961781]; CACNA1F (IntAct) [PMID 17474147]; CAD (IntAct/BioGRID) [PMID 31980649]; CAPN7 (BioGRID) [PMID 36736316]; CASP3 (HPRD) [PMID 10435619]; CASP8 (HPRD) [PMID 10435619]; CASS4 (IntAct) [PMID 31413325]; CAST (IntAct) [PMID 17474147]; CAV1 (BioGRID/HPRD) [PMID 9252391, 12529448, 19432816]; CBL (BIND/IntAct/BioGRID/HPRD) [PMID 7642581, 7782294, 8621719, 8626543, 8662998, 8900205 and 15 more]; CBLB (IntAct/BioGRID/HPRD) [PMID 16503409, 25814554, 32296183]; CBLC (BioGRID) [PMID 10571044]; CBS (IntAct) [PMID 32814053]; CBX1 (IntAct) [PMID 32814053].
FYN interacts with CCAR2 (IntAct/BioGRID) [PMID 31980649]; CCDC8 (BioGRID) [PMID 24711643]; CCK (IntAct) [PMID 32814053]; CCKBR (IntAct) [PMID 17474147]; CCNL2 (IntAct/BioGRID) [PMID 26186194, 28514442]; CCR10 (IntAct) [PMID 17474147]; CCT2 (IntAct/BioGRID) [PMID 32707033]; CCT3 (IntAct/BioGRID) [PMID 32707033]; CCT4 (IntAct/BioGRID) [PMID 32707033]; CCT5 (IntAct/BioGRID) [PMID 32707033]; CCT6A (IntAct/BioGRID) [PMID 32707033]; CCT7 (IntAct/BioGRID) [PMID 32707033]; CCT8 (IntAct/BioGRID) [PMID 32707033]; CD19 (HPRD) [PMID 7589101]; CD2 (BIND/IntAct/BioGRID/HPRD) [PMID 1280324, 9677430]; CD226 (BioGRID/HPRD) [PMID 10591186]; CD244 (IntAct/BioGRID) [PMID 15169881, 23346089]; CD247 (BIND/BioGRID/HPRD) [PMID 1454062, 1530920, 8647168]; CD2AP (IntAct/HPRD) [PMID 10339567, 17474147, 31413325]; CD2BP2 (IntAct/BioGRID) [PMID 31980649]; CD36 (BioGRID/HPRD) [PMID 1715582, 7521304, 29269414]; CD3D (BioGRID) [PMID 8647168]; CD3G (BioGRID) [PMID 16888650]; CD44 (BioGRID/HPRD) [PMID 9573028]; CD48 (HPRD) [PMID 8104794].
FYN interacts with CD5 (BioGRID/HPRD) [PMID 11298344, 21757751]; CD55 (HPRD) [PMID 1385527]; CD79A (HPRD) [PMID 1506682, 8183901, 9531288]; CD79B (HPRD) [PMID 9531288]; CDC27 (IntAct) [PMID 17474147]; CDC37 (IntAct/BioGRID) [PMID 25036637, 28514442, 31980649, 32707033, 33961781]; CDC42 (BioGRID) [PMID 31871319]; CDCP1 (IntAct/DIP) [PMID 21233420]; CDH1 (BioGRID) [PMID 12640114]; CDK1 (BioGRID/HPRD) [PMID 8910336]; CDK5 (HPRD) [PMID 12372285]; CDKL5 (IntAct) [PMID 17474147]; CELSR3 (IntAct) [PMID 17474147]; CENPA (IntAct) [PMID 17474147]; CENPV (IntAct) [PMID 19930468]; CERS2 (BioGRID) [PMID 33961781]; CES2 (BioGRID) [PMID 33961781]; CFTR (IntAct) [PMID 36012204]; CHAF1A (IntAct) [PMID 17474147]; CHMP4B (BioGRID) [PMID 31586073]; CHRNA7 (BioGRID) [PMID 11278378]; CKAP5 (IntAct) [PMID 17474147]; CLDN20 (BioGRID) [PMID 33961781]; CLEC4E (BioGRID) [PMID 34709727]; CLTC (BioGRID) [PMID 17785434].
FYN interacts with CMA1 (BioGRID) [PMID 22653218]; CNN1 (HPRD) [PMID 15206927]; CNN3 (HPRD) [PMID 15206927]; CNTFR (IntAct) [PMID 17474147]; CNTN1 (HPRD) [PMID 7595520]; CNTNAP1 (IntAct/HPRD) [PMID 9118959, 17474147]; COPG1 (BioGRID) [PMID 33961781]; COPS6 (IntAct) [PMID 31413325]; CPNE9 (BioGRID) [PMID 33961781]; CRK (HPRD) [PMID 9837978]; CRKL (HPRD) [PMID 15556646]; CSF1R (IntAct/BioGRID/HPRD) [PMID 7681396]; CSF2RB (HPRD) [PMID 9195918]; CSK (IntAct/BioGRID/HPRD) [PMID 7524477, 8262983]; CSMD2 (IntAct) [PMID 17474147]; CTLA4 (IntAct/BioGRID/HPRD) [PMID 9712716, 25241761]; CTNNA3 (BioGRID) [PMID 33961781]; CTNNB1 (IntAct/BioGRID/HPRD) [PMID 12640114, 25241761]; CTNND1 (BioGRID) [PMID 12640114, 12835311]; CTNND2 (HPRD) [PMID 12835311]; CTSL (BioGRID) [PMID 34709727]; CYCS (IntAct) [PMID 32814053]; CYP4F2 (IntAct) [PMID 17474147]; CYP4F8 (HPRD) [PMID 8104794]; DAB2 (IntAct) [PMID 17474147].
FYN interacts with DAG1 (IntAct/BioGRID) [PMID 11724572, 17474147]; DCBLD2 (IntAct) [PMID 23770091]; DCC (BIND) [PMID 15494732]; DDR1 (IntAct) [PMID 22057045]; DDX23 (IntAct/BioGRID) [PMID 31980649]; DDX39B (IntAct/BioGRID) [PMID 31980649]; DDX41 (IntAct) [PMID 17474147]; DENND2A (IntAct) [PMID 31413325]; DHCR24 (BioGRID) [PMID 33961781]; DHRS4-AS1 (IntAct) [PMID 31413325]; DKKL1 (IntAct) [PMID 17474147]; DLG4 (BioGRID/HPRD) [PMID 9892651, 12419528]; DLGAP1 (IntAct) [PMID 17474147]; DLGAP2 (IntAct) [PMID 17474147]; DLGAP3 (IntAct) [PMID 17474147]; DLGAP4 (IntAct/BioGRID) [PMID 17474147, 32296183]; DLX4 (IntAct) [PMID 17474147]; DNAJA3 (IntAct) [PMID 31413325]; DNALI1 (IntAct) [PMID 32814053]; DNASE1L2 (IntAct) [PMID 17474147]; DNM2 (IntAct) [PMID 32814053]; DNM3 (IntAct) [PMID 17474147]; DOCK1 (IntAct) [PMID 17474147]; DOCK3 (IntAct) [PMID 17474147]; DOK1 (HPRD) [PMID 15345598].
FYN interacts with DOK2 (BioGRID) [PMID 15831486]; DOK3 (HPRD) [PMID 10733577]; DOK4 (BIND/HPRD) [PMID 12730241]; DSP (IntAct/BioGRID) [PMID 31980649]; DTX3 (IntAct/BioGRID) [PMID 32296183]; DUSP15 (IntAct) [PMID 17474147]; ECT2 (BioGRID) [PMID 31586073]; EEF2 (IntAct/BioGRID) [PMID 31980649]; EFS (IntAct/BioGRID) [PMID 12471123, 25416956, 31515488, 32296183]; EFTUD2 (IntAct/BioGRID) [PMID 31980649]; EIF5 (IntAct/BioGRID) [PMID 31980649]; ELOVL5 (BioGRID) [PMID 34079125]; EMC1 (BioGRID) [PMID 27342126]; ENO1 (BioGRID) [PMID 11078745, 14530346]; EPB41L3 (IntAct) [PMID 17474147]; EPHA1 (IntAct) [PMID 31413325]; EPHA3 (BioGRID) [PMID 9632142]; EPHA4 (IntAct/BioGRID/HPRD) [PMID 12084815, 31413325]; EPHA5 (IntAct) [PMID 31413325]; EPHA8 (BioGRID/HPRD) [PMID 10498895]; EPHB3 (BIND/BioGRID/HPRD) [PMID 9674711]; EPS15 (IntAct) [PMID 17474147]; ERBB2 (IntAct) [PMID 24815698]; ERBB4 (BioGRID) [PMID 17460065]; ERGIC1 (BioGRID) [PMID 34079125].
FYN interacts with ERRFI1 (IntAct/BioGRID) [PMID 32296183, 33961781]; EXTL3 (IntAct) [PMID 17474147]; F2RL2 (IntAct) [PMID 17474147]; FAM110A (IntAct) [PMID 17474147]; FAM135B (BioGRID) [PMID 33961781]; FAM90A1 (IntAct/BioGRID) [PMID 32296183]; FANCA (IntAct) [PMID 17474147]; FAS (IntAct/BioGRID/HPRD) [PMID 8626376, 17159908]; FASLG (IntAct/BioGRID/HPRD) [PMID 7589480, 11741599, 17164290, 19807924, 25241761]; FBL (IntAct/BioGRID) [PMID 31980649]; FCER2 (BIND/HPRD) [PMID 1387715, 1717997]; FCGR2A (HPRD) [PMID 8756631]; FCGR2B (IntAct) [PMID 17474147]; FCGR2C (IntAct) [PMID 17474147]; FDX1 (IntAct) [PMID 31413325]; FGFR1OP2 (BioGRID) [PMID 33961781]; FGFR2 (BioGRID/HPRD) [PMID 15190072]; FLACC1 (BioGRID) [PMID 33961781]; FLNA (IntAct) [PMID 17474147]; FLNC (IntAct) [PMID 17474147]; FLOT1 (HPRD) [PMID 11598189]; FLOT2 (HPRD) [PMID 11598189]; FLT1 (IntAct/HPRD) [PMID 12509223]; FLT3 (IntAct) [PMID 28086240]; FN1 (IntAct/HPRD) [PMID 12917446, 17130124].
FYN interacts with FNBP4 (HPRD) [PMID 10744724]; FOXF2 (IntAct) [PMID 17474147]; FRK (BioGRID) [PMID 10229084]; FYB1 (IntAct/BioGRID/HPRD) [PMID 7504057, 9207119, 9748251, 10229084, 10409671, 10497204 and 2 more]; G3BP1 (IntAct) [PMID 15743820]; GAB3 (BioGRID/HPRD) [PMID 11739737]; GABBR1 (IntAct) [PMID 17474147]; GAD1 (IntAct) [PMID 17474147]; GAPDH (IntAct) [PMID 32814053]; GATAD2A (BioGRID) [PMID 33961781]; GCFC2 (IntAct) [PMID 17474147]; GCK (IntAct) [PMID 31585087]; GFAP (IntAct) [PMID 32814053]; GID8 (BioGRID) [PMID 33961781]; GJB7 (IntAct/BioGRID) [PMID 28514442]; GLE1 (IntAct) [PMID 32814053]; GLRA2 (IntAct) [PMID 24012003]; GNB1 (BioGRID) [PMID 19917775]; GNG2 (BioGRID) [PMID 19917775]; GNS (IntAct) [PMID 17474147]; GP6 (IntAct/DIP/BioGRID) [PMID 1715582, 11943772, 19940238]; GPR45 (IntAct) [PMID 17474147]; GPR63 (IntAct) [PMID 17474147]; GRAP (HPRD) [PMID 8995379]; GRB10 (BioGRID/HPRD) [PMID 10871840].
FYN interacts with GRB2 (HPRD) [PMID 9344857]; GRIN1 (BioGRID) [PMID 9670010]; GRIN2A (BioGRID/HPRD) [PMID 9892651, 10458595, 12419528, 12932824]; GRIN2B (BioGRID/HPRD) [PMID 9670010, 10458595]; GRM1 (BioGRID) [PMID 15173175]; GRSF1 (BioGRID) [PMID 32645484]; GSTZ1 (IntAct) [PMID 17474147]; GTF3A (IntAct) [PMID 17474147]; GUCY2D (IntAct) [PMID 17474147]; H1-4 (IntAct/BioGRID) [PMID 31980649]; HASPIN (IntAct/BioGRID) [PMID 32707033]; HAUS7 (BioGRID) [PMID 33961781]; HAVCR1 (BioGRID) [PMID 29742433]; HAVCR2 (IntAct) [PMID 26492563]; HCN2 (IntAct) [PMID 17474147]; HCN4 (IntAct) [PMID 17474147]; HDAC6 (IntAct/BioGRID) [PMID 17474147, 35676659]; HEXA (IntAct) [PMID 17474147]; HEXIM1 (BioGRID) [PMID 29845934]; HMGA1 (IntAct/BioGRID) [PMID 31980649]; HMGCS1 (BioGRID) [PMID 19953087]; HMOX2 (IntAct) [PMID 32814053]; HNRNPA0 (IntAct/BioGRID) [PMID 31980649]; HNRNPA1 (IntAct/BioGRID) [PMID 31980649]; HNRNPA1L2 (IntAct/BioGRID) [PMID 31980649].
FYN interacts with HNRNPK (BIND/IntAct/HPRD) [PMID 7516469, 8810341, 31413325]; HNRNPR (IntAct) [PMID 17474147]; HOXA9 (BioGRID) [PMID 33961781]; HOXB5 (IntAct/BioGRID) [PMID 26186194, 28514442]; HOXC8 (IntAct) [PMID 17474147]; HRAS (BioGRID/HPRD) [PMID 12695509, 30655611]; HSBP1 (BioGRID) [PMID 10571082]; HSP90AA1 (IntAct/BioGRID/HPRD) [PMID 16888650, 22939624, 28514442, 31980649, 32707033, 32814053 and 1 more]; HSP90AA4P (IntAct) [PMID 28514442]; HSP90AB1 (IntAct/BioGRID) [PMID 22939624, 28514442, 31980649, 32707033]; HSP90AB3P (IntAct/BioGRID) [PMID 28514442, 33961781]; HSP90AB4P (IntAct/BioGRID) [PMID 28514442, 32707033, 33961781]; HSP90B1 (IntAct/BioGRID) [PMID 31980649]; HSPA1A (BioGRID) [PMID 31980649]; HSPA1B (BioGRID) [PMID 31980649]; HSPA4 (IntAct/BioGRID) [PMID 31980649]; HSPA5 (IntAct/BioGRID) [PMID 31980649]; HSPA7 (BioGRID) [PMID 31980649]; HSPA8 (IntAct/BioGRID) [PMID 31980649]; HSPB2 (IntAct) [PMID 31585087]; HSPH1 (IntAct/BioGRID) [PMID 31980649]; HTR6 (IntAct/HPRD) [PMID 17189269]; HTT (IntAct) [PMID 32814053]; IFITM1 (BioGRID) [PMID 34709727]; IFITM3 (BioGRID) [PMID 23055554, 34709727].
FYN interacts with IKBKG (BioGRID) [PMID 23131831]; IL1B (BioGRID) [PMID 9230816]; IL2RB (HPRD) [PMID 8483935]; IL3RA (IntAct) [PMID 17474147]; IL7R (BIND/BioGRID/HPRD) [PMID 1465444, 7515933]; ILF3 (IntAct/BioGRID) [PMID 31980649]; IRS1 (BioGRID/HPRD) [PMID 8631859, 19888448, 29269414]; ISG20L2 (IntAct) [PMID 17474147]; ITCH (BioGRID) [PMID 16387660]; ITGA3 (IntAct/BioGRID) [PMID 31980649]; ITGA6 (HPRD) [PMID 11684709]; ITGAV (HPRD) [PMID 12917446]; ITGB4 (HPRD) [PMID 11684709]; ITGB6 (HPRD) [PMID 12917446]; ITK (BioGRID/HPRD) [PMID 8810341, 10636929]; ITPR1 (HPRD) [PMID 8633244, 14761954]; IVNS1ABP (IntAct/BioGRID) [PMID 31980649]; JAK1 (IntAct) [PMID 31413325]; JAK2 (BioGRID/HPRD) [PMID 10551884]; JPH3 (IntAct) [PMID 32814053]; JUP (HPRD) [PMID 14517306]; KALRN (BioGRID) [PMID 21483438]; KCNA2 (BioGRID) [PMID 11149959]; KCNA3 (BioGRID) [PMID 32597830]; KCNA4 (BioGRID) [PMID 11149959].
FYN interacts with KCNA5 (BioGRID) [PMID 11149959]; KCNC3 (BioGRID) [PMID 33961781]; KCNIP3 (IntAct) [PMID 31413325]; KCNK3 (IntAct) [PMID 36012204]; KDM1A (IntAct/BioGRID) [PMID 23455924]; KDR (IntAct/HPRD) [PMID 7929439, 16966330]; KHDRBS1 (IntAct/BioGRID/HPRD) [PMID 7516469, 9045636, 11960376, 14647465, 15190072, 16888650 and 4 more]; KIF11 (IntAct/BioGRID) [PMID 31980649]; KIF14 (BioGRID) [PMID 31586073]; KIF20A (BioGRID) [PMID 31586073]; KIF23 (BioGRID) [PMID 31586073]; KIT (BioGRID/HPRD) [PMID 9038210, 9799234, 12374739, 14647465]; KLF11 (IntAct) [PMID 32814053]; KMT2B (IntAct) [PMID 17474147]; LAMP2 (IntAct) [PMID 32814053]; LARP7 (BioGRID) [PMID 29845934]; LAT (IntAct/BioGRID) [PMID 16938345]; LBR (IntAct/BioGRID) [PMID 31980649]; LCK (IntAct/BioGRID/HPRD) [PMID 7520528, 7545683, 17129785]; LCP2 (IntAct/HPRD) [PMID 9047237, 15929943]; LIMK1 (IntAct/BioGRID) [PMID 26496610]; LRBA (IntAct) [PMID 17474147]; LRRIQ1 (IntAct/BioGRID) [PMID 28514442, 33961781]; LSM3 (IntAct) [PMID 31413325]; LTBP2 (IntAct) [PMID 17474147].
FYN interacts with LYN (DIP/HPRD) [PMID 1544885, 7545683, 15190072, 19940238]; MAG (BioGRID/HPRD) [PMID 7525550]; MAGEE1 (BioGRID) [PMID 33961781]; MAK16 (BioGRID) [PMID 33961781]; MALL (BioGRID) [PMID 33961781]; MAP1LC3B (BioGRID) [PMID 33545068]; MAP2 (IntAct/BioGRID/HPRD) [PMID 11546790, 15536091]; MAP4K1 (IntAct) [PMID 17474147]; MAP4K5 (IntAct) [PMID 17474147]; MAPK8IP1 (IntAct) [PMID 31413325]; MAPRE1 (IntAct/BioGRID) [PMID 26496610]; MAPT (IntAct/BioGRID/HPRD) [PMID 9763511, 11826099, 15356202, 16014719, 16115884, 18467332 and 5 more]; MAT2A (IntAct/BioGRID) [PMID 31980649]; MCAM (BioGRID/HPRD) [PMID 9756930]; MED14 (IntAct) [PMID 17474147]; MED21 (IntAct/BioGRID) [PMID 28514442, 33961781]; MED28 (IntAct/BioGRID/HPRD) [PMID 16899217, 16964398]; MEGF10 (IntAct) [PMID 31413325]; MEOX2 (BioGRID) [PMID 32296183]; MEPCE (IntAct/BioGRID) [PMID 31980649]; MEPE (IntAct) [PMID 17474147]; MKI67 (IntAct) [PMID 17474147]; MKRN2 (BioGRID) [PMID 32460013]; MND1 (BioGRID) [PMID 33961781]; MOS (IntAct) [PMID 17474147].
FYN interacts with MRAP2 (BioGRID) [PMID 33961781]; MRPS12 (IntAct/BioGRID) [PMID 31980649]; MS4A1 (BioGRID/HPRD) [PMID 7545683]; MTUS2 (IntAct/BioGRID) [PMID 28514442]; MUC5B (IntAct) [PMID 31585087]; MYH9 (IntAct/BioGRID) [PMID 26496610]; MYO16 (IntAct) [PMID 31413325]; MYO18A (IntAct/BioGRID) [PMID 26496610]; NBEA (IntAct) [PMID 17474147]; NCAM1 (HPRD) [PMID 9079653, 11839780]; NCK1 (IntAct) [PMID 16966330]; NCKAP5 (IntAct) [PMID 17474147]; NCKIPSD (IntAct) [PMID 17474147, 25416956]; NDFIP2 (BioGRID) [PMID 20534535]; NDUFV2 (IntAct) [PMID 32814053]; NEDD4 (BioGRID) [PMID 19953087]; NEDD9 (BioGRID/HPRD) [PMID 9360983]; NEK8 (IntAct) [PMID 17474147]; NELFB (IntAct) [PMID 17474147]; NFASC (IntAct) [PMID 17474147]; NFS1 (IntAct) [PMID 17474147]; NKX2-1 (IntAct) [PMID 17474147]; NMT1 (BioGRID/HPRD) [PMID 11423543, 11594778]; NOS1AP (IntAct/BioGRID) [PMID 25814554]; NPC1 (BioGRID) [PMID 33144569].
FYN interacts with NPHS1 (BioGRID/HPRD) [PMID 12668668, 12846735]; NPM1 (IntAct/BioGRID) [PMID 31980649]; NPVF (IntAct) [PMID 17474147]; NR3C1 (BioGRID/HPRD) [PMID 16888650]; NR5A1 (IntAct) [PMID 17474147]; NTRK2 (BioGRID/HPRD) [PMID 9648856]; NUAK1 (IntAct) [PMID 31413325]; NYAP1 (IntAct) [PMID 31413325]; NYAP2 (IntAct) [PMID 31413325]; OCRL (IntAct) [PMID 25107275]; ORC1 (IntAct) [PMID 17474147]; PAG1 (IntAct/BioGRID/HPRD) [PMID 10790433, 18056706, 23866081]; PAK2 (IntAct/HPRD) [PMID 16374509]; PAK5 (IntAct) [PMID 31413325]; PANX1 (BioGRID) [PMID 34079125]; PARK7 (IntAct) [PMID 32814053]; PAX3 (IntAct) [PMID 17474147]; PAX7 (IntAct) [PMID 17474147]; PCDHGC3 (IntAct/BioGRID) [PMID 28514442, 33961781]; PDCD6IP (IntAct) [PMID 22641034]; PDE4D (BIND/BioGRID) [PMID 10571082]; PDGFRB (IntAct/BioGRID/HPRD) [PMID 1661130, 1696179, 7520528, 7685273, 7687537]; PDIA2 (IntAct) [PMID 17474147]; PDIA6 (IntAct) [PMID 31413325]; PECAM1 (BioGRID/HPRD) [PMID 10858437].
FYN interacts with PHKA1 (BioGRID) [PMID 28514442, 33961781]; PIK3R1 (BIND/IntAct/BioGRID/HPRD) [PMID 1652056, 7515100, 7520528, 8294442, 8394019, 8805554 and 3 more]; PIK3R2 (BioGRID/HPRD) [PMID 1334406, 1652056, 7515100, 9460655, 15556646]; PIK3R3 (IntAct/BioGRID) [PMID 25814554]; PIM3 (IntAct/BioGRID) [PMID 32707033]; PKD1 (IntAct) [PMID 17474147]; PKM (IntAct) [PMID 18519040]; PLAUR (HPRD) [PMID 9417082]; PLCG1 (BioGRID/HPRD) [PMID 10586033, 14647465]; PLCG2 (BioGRID/HPRD) [PMID 8395016]; PLD2 (HPRD) [PMID 12697812]; PLEKHA4 (BioGRID) [PMID 31091453]; PMS2 (IntAct/BioGRID) [PMID 26496610]; PNP (IntAct) [PMID 32814053]; POLD1 (IntAct) [PMID 17474147]; POLR3K (BioGRID) [PMID 33961781]; PPIA (BioGRID) [PMID 8183901]; PPP1R12A (IntAct) [PMID 17474147]; PPP1R3D (IntAct) [PMID 17474147]; PRDX2 (IntAct/BioGRID) [PMID 31980649]; PREPL (IntAct) [PMID 31413325]; PRICKLE3 (IntAct) [PMID 17474147]; PRKAA1 (IntAct) [PMID 31413325]; PRKACB (IntAct/BioGRID) [PMID 31980649]; PRKAR1A (BioGRID) [PMID 33961781].
FYN interacts with PRKCD (IntAct/BioGRID/HPRD) [PMID 8621384, 10383400, 12721299, 25241761]; PRKCE (HPRD) [PMID 8621384]; PRKCH (HPRD) [PMID 8621384]; PRKCI (IntAct/BioGRID) [PMID 28514442, 33961781]; PRKCQ (IntAct/BioGRID/HPRD) [PMID 10383400]; PRKCZ (HPRD) [PMID 8621384]; PRMT6 (IntAct/BioGRID) [PMID 23455924]; PRMT8 (BioGRID) [PMID 17925405]; PRPF6 (IntAct/BioGRID) [PMID 31980649]; PRPF8 (IntAct/BioGRID) [PMID 31980649]; PRPS1 (IntAct/BioGRID) [PMID 31980649]; PRPS2 (IntAct/BioGRID) [PMID 31980649]; PRPSAP1 (IntAct/BioGRID) [PMID 31980649]; PRPSAP2 (IntAct/BioGRID) [PMID 31980649]; PRRG4 (IntAct/BioGRID) [PMID 23873930]; PRSS21 (HPRD) [PMID 10945997]; PRUNE2 (IntAct/BioGRID) [PMID 28514442, 31413325]; PRX (IntAct) [PMID 17474147]; PSENEN (IntAct) [PMID 32814053]; PTBP1 (IntAct/BioGRID) [PMID 31980649]; PTK2 (IntAct/BioGRID/HPRD) [PMID 9079653, 11278857, 12558988, 31413325, 32707033]; PTK2B (IntAct/BioGRID/HPRD) [PMID 8798684, 9091579, 9104812, 9842930, 10229084, 10867021 and 2 more]; PTPN11 (BioGRID/HPRD) [PMID 10212213, 11157475]; PTPN4 (IntAct) [PMID 17474147]; PTPN5 (BioGRID/HPRD) [PMID 11983687].
FYN interacts with PTPRA (BioGRID/HPRD) [PMID 9535845]; PTPRC (BioGRID/HPRD) [PMID 9368621, 14625311]; PTPRD (IntAct/BioGRID) [PMID 28514442]; PTPRE (IntAct/HPRD) [PMID 14980517]; PTPRF (IntAct/BioGRID/HPRD) [PMID 12496362, 31413325]; PTPRZ1 (BioGRID/HPRD) [PMID 15925565]; PXN (BioGRID/HPRD) [PMID 10804218]; RAC1 (BioGRID) [PMID 31871319]; RAC2 (BioGRID) [PMID 31871319]; RACK1 (BioGRID/HPRD) [PMID 11943848, 12524444]; RAF1 (BioGRID/HPRD) [PMID 7517401]; RAN (IntAct) [PMID 32814053]; RAPGEF1 (IntAct) [PMID 17474147]; RARA (BioGRID) [PMID 31980649]; RASA1 (HPRD) [PMID 1544885, 8798684]; RHOA (BioGRID) [PMID 31871319]; RHOB (BioGRID) [PMID 31871319]; RHOC (BioGRID) [PMID 31871319]; RHOF (BioGRID) [PMID 31871319]; RHOH (BioGRID) [PMID 31871319]; RHOU (BioGRID) [PMID 31871319]; RIMS1 (IntAct) [PMID 17474147]; RIMS2 (IntAct) [PMID 17474147]; RIN3 (IntAct) [PMID 17474147]; RND2 (BioGRID) [PMID 31871319].
FYN interacts with RNF149 (BioGRID) [PMID 33961781]; RNF31 (BioGRID) [PMID 33961781]; RP1L1 (IntAct) [PMID 17474147]; RP9 (IntAct/BioGRID) [PMID 31980649]; RPL10 (BioGRID) [PMID 12138090]; RPP38 (IntAct) [PMID 17474147]; RPS6KA1 (IntAct/BioGRID) [PMID 28514442, 33961781]; RPS6KA2 (IntAct/BioGRID) [PMID 28514442, 33961781]; RPS6KA3 (IntAct/BioGRID) [PMID 18156174, 28514442, 33961781]; RPS6KB2 (BioGRID) [PMID 16640565]; RRAS (IntAct) [PMID 17474147]; RTN4 (IntAct) [PMID 17474147]; SART1 (IntAct/BioGRID) [PMID 31980649]; SCARF2 (IntAct) [PMID 17474147]; SDC1 (BioGRID) [PMID 20181947]; SDC3 (BioGRID/HPRD) [PMID 9553134]; SDCBP (IntAct/BioGRID) [PMID 31413325, 33961781]; SELENON (IntAct) [PMID 17474147]; SEMA7A (IntAct) [PMID 17474147]; SERBP1 (IntAct/BioGRID) [PMID 31980649]; SF3B4 (IntAct) [PMID 17474147]; SH2B2 (HPRD) [PMID 10872802]; SH2D1A (BIND/IntAct/DIP/BioGRID/HPRD) [PMID 12458214, 12545174, 16983070, 25416956]; SH3BP2 (BioGRID/HPRD) [PMID 9846481, 15345594]; SH3GL2 (IntAct) [PMID 31413325].
FYN interacts with SH3GL3 (IntAct) [PMID 31413325]; SH3KBP1 (BioGRID) [PMID 15707590]; SHANK3 (IntAct) [PMID 17474147]; SHC1 (IntAct/HPRD) [PMID 7516469]; SHROOM2 (IntAct) [PMID 17474147]; SIAH1 (BioGRID) [PMID 33961781]; SIT1 (BioGRID/HPRD) [PMID 10209036]; SKAP1 (BIND/IntAct/BioGRID/HPRD) [PMID 9195899, 9748251, 10229084, 12171928]; SKAP2 (IntAct/BioGRID/HPRD) [PMID 9837776, 12893833, 29568343, 31413325, 32707033]; SLAMF1 (BioGRID/HPRD) [PMID 12458214, 12545174]; SLC24A1 (IntAct) [PMID 17474147]; SLC25A11 (BioGRID) [PMID 26186194]; SLC25A41 (IntAct/BioGRID) [PMID 26186194, 28514442]; SLC4A1AP (IntAct/BioGRID) [PMID 31980649]; SLC4A8 (IntAct/BioGRID) [PMID 28514442]; SLITRK2 (BioGRID) [PMID 33961781]; SMAD2 (BioGRID) [PMID 33961781]; SMN1 (IntAct) [PMID 32814053]; SMN2 (IntAct) [PMID 32814053]; SNCA (IntAct/BioGRID/HPRD) [PMID 11078745, 11162638, 15033366, 28923922, 32814053, 36634849]; SNRNP200 (IntAct/BioGRID) [PMID 31980649]; SNRNP40 (IntAct/BioGRID) [PMID 31980649]; SNRNP70 (IntAct) [PMID 31413325]; SNRPD2 (IntAct/BioGRID) [PMID 31980649]; SNRPG (IntAct/BioGRID) [PMID 31980649].
FYN interacts with SNX12 (IntAct) [PMID 17474147]; SNX17 (IntAct) [PMID 17474147]; SNX3 (IntAct) [PMID 17474147]; SNX8 (IntAct) [PMID 17474147]; SOCS1 (BIND/BioGRID/HPRD) [PMID 10022833, 29991678]; SOD1 (IntAct) [PMID 26496610]; SOS1 (IntAct/BioGRID/HPRD) [PMID 9856337, 17474147]; SOS2 (IntAct) [PMID 17474147]; SOX2 (BioGRID) [PMID 34732716]; SP1 (IntAct) [PMID 17474147]; SPHK1 (IntAct/HPRD) [PMID 16316995]; SPHK2 (IntAct/HPRD) [PMID 16316995]; SPN (HPRD) [PMID 9603925]; SPR (BioGRID) [PMID 36736316]; SPRED1 (IntAct) [PMID 32814053]; SRC (IntAct/DIP/BioGRID) [PMID 9169421, 16966330, 19711372, 21233420, 28514442, 31980649 and 1 more]; SRSF10 (BioGRID) [PMID 33961781]; SSH1 (BioGRID) [PMID 33961781]; SSX3 (BioGRID) [PMID 33961781]; STAT1 (HPRD) [PMID 9804857]; STAT3 (BioGRID) [PMID 12244095]; STK4 (IntAct) [PMID 31413325]; STRN3 (BioGRID) [PMID 33961781]; STUB1 (IntAct) [PMID 32814053]; SUPT20H (BioGRID) [PMID 33961781].
FYN interacts with SUV39H1 (IntAct/BioGRID) [PMID 23455924]; SUV39H2 (IntAct) [PMID 17474147]; SV2A (IntAct) [PMID 31413325]; SYK (BioGRID/HPRD) [PMID 9535867]; SYNJ2 (IntAct) [PMID 17474147]; TAMALIN (BioGRID) [PMID 15173175]; TAX1BP1 (BioGRID) [PMID 33545068]; TCAP (IntAct/BioGRID) [PMID 21988832]; TCP1 (IntAct/BioGRID) [PMID 32707033]; TDRD1 (IntAct) [PMID 17474147]; TECR (IntAct/BioGRID) [PMID 31980649]; TEX19 (BioGRID) [PMID 33961781]; TGOLN2 (IntAct) [PMID 17474147]; THY1 (BioGRID/HPRD) [PMID 1351058]; TMA7 (IntAct/BioGRID) [PMID 31980649]; TMEM132A (IntAct/BioGRID) [PMID 26496610]; TMEM185A (IntAct/BioGRID) [PMID 26186194, 28514442, 33961781]; TMEM192 (BioGRID) [PMID 33545068]; TMEM204 (BioGRID) [PMID 33961781]; TMPO (IntAct) [PMID 17474147]; TMTC4 (BioGRID) [PMID 33961781]; TNF (BioGRID) [PMID 9230816]; TNFRSF10B (IntAct/BioGRID) [PMID 28514442, 33961781]; TNFRSF1A (BioGRID) [PMID 12753742]; TNK2 (BioGRID/HPRD) [PMID 11087735, 14506255].
FYN interacts with TNNT1 (IntAct/BioGRID) [PMID 21900206]; TOM1L1 (BioGRID/HPRD) [PMID 11711534, 20182632]; TRAF6 (BioGRID) [PMID 22447928]; TRAIP (IntAct) [PMID 17474147]; TRAT1 (BioGRID/HPRD) [PMID 9687533, 10790433]; TRIM27 (IntAct/BioGRID) [PMID 31980649]; TRIM28 (IntAct/BioGRID) [PMID 31980649]; TRIM39 (IntAct) [PMID 17474147]; TRIM55 (IntAct/BioGRID) [PMID 31391242]; TRIM63 (IntAct/BioGRID) [PMID 31391242]; TRMT6 (BioGRID) [PMID 33961781]; TRPC6 (BioGRID/HPRD) [PMID 14761972]; TRPV4 (BioGRID/HPRD) [PMID 12538589]; TSKS (IntAct) [PMID 17474147]; TSNAX (IntAct/BioGRID) [PMID 26496610]; TUBA1B (HPRD) [PMID 11826099]; TUBA3C (BioGRID/HPRD) [PMID 11826099]; TUBA3D (HPRD) [PMID 11826099]; TUBA4A (HPRD) [PMID 8566014]; TULP1 (IntAct) [PMID 17474147]; TULP4 (IntAct) [PMID 17474147]; TXK (HPRD) [PMID 11353545]; TYK2 (BioGRID/HPRD) [PMID 9196040]; TYRO3 (HPRD) [PMID 7537495]; UHMK1 (IntAct) [PMID 31413325].
FYN interacts with UHRF2 (IntAct/BioGRID) [PMID 21952639]; UNC119 (BioGRID/HPRD) [PMID 14757743]; UNG (IntAct) [PMID 32814053]; UQCRB (IntAct) [PMID 32814053]; USP7 (IntAct/BioGRID) [PMID 31980649]; VARS1 (IntAct/BioGRID) [PMID 31980649]; VAV1 (BioGRID/HPRD) [PMID 9822663, 11262396]; VAV2 (BioGRID) [PMID 11262396]; VEGFC (BIND) [PMID 8805554]; VPS13A (IntAct) [PMID 17474147]; VPS29 (IntAct) [PMID 32814053]; WAS (IntAct/BioGRID/HPRD) [PMID 7565724, 8805332, 10224664, 10532312, 12431372, 14707117]; WASF1 (HPRD) [PMID 10532312]; WASF2 (HPRD) [PMID 10532312]; WBP11 (IntAct/BioGRID) [PMID 25416956]; WFDC2 (HPRD) [PMID 11943772]; WIPF1 (IntAct) [PMID 17474147]; WNK2 (IntAct) [PMID 17474147]; XRCC1 (IntAct) [PMID 17474147]; YES1 (IntAct/DIP/BioGRID/HPRD) [PMID 1544885, 12640114, 21233420, 28514442, 33961781]; YTHDC1 (HPRD) [PMID 15175272]; ZAP70 (BioGRID/HPRD) [PMID 7760813]; ZBTB18 (IntAct) [PMID 35800763]; ZNF419 (IntAct) [PMID 31413325]; ZNF615 (IntAct) [PMID 31413325].
FYN interacts with ZNFX1 (IntAct/BioGRID) [PMID 26496610].
FYN is in a complex with CBL (CORUM) [PMID 15190072]; DLG4 (CORUM) [PMID 9892651]; FGFR2 (CORUM) [PMID 15190072]; FN1 (CORUM) [PMID 12917446]; GRIN2A (CORUM) [PMID 9892651]; ITGA6 (CORUM) [PMID 11684709]; ITGB4 (CORUM) [PMID 11684709]; ITGB6 (CORUM) [PMID 12917446]; KHDRBS1 (CORUM) [PMID 14647465]; LCK (CORUM) [PMID 7545683]; LYN (CORUM) [PMID 1544885, 7545683, 15190072]; MS4A1 (CORUM) [PMID 7545683]; PLCG1 (CORUM) [PMID 14647465]; RASA1 (CORUM) [PMID 1544885]; YES1 (CORUM) [PMID 1544885].